GSK2297428
Homo sapiens, Probes & Drugs

Targets (8):
- COX5A (cytochrome c oxidase subunit 5A): inhibitor; biochemical pActivity 5.89
- EPHA7 (EPH receptor A7): inhibitor; biochemical pActivity 5.78
- GRK2 (G protein-coupled receptor kinase 2): inhibitor; biochemical pActivity 5.77
- PIK3C3 (phosphatidylinositol 3-kinase catalytic subunit type 3): inhibitor
- PIK3CA (phosphatidylinositol-4,5-bisphosphate 3-kinase catalytic subunit alpha): biochemical pActivity 5.5
- PIK3CB (phosphatidylinositol-4,5-bisphosphate 3-kinase catalytic subunit beta): inhibitor; biochemical pActivity 6.41
- PIK3CD (phosphatidylinositol-4,5-bisphosphate 3-kinase catalytic subunit delta): biochemical pActivity 6.0
- PIK3CG (phosphatidylinositol-4,5-bisphosphate 3-kinase catalytic subunit gamma): biochemical pActivity 5.2
